VTI1B (Homo sapiens): relations recorded in curated interaction databases

VTI1B interacts with ACIN1 (IntAct/BioGRID) [PMID 26186194, 28514442, 33961781]; ACP2 (IntAct/BioGRID) [PMID 26186194, 28514442]; AP1S2 (IntAct/BioGRID) [PMID 28514442, 33961781]; AP3B1 (IntAct/BioGRID) [PMID 26186194, 28514442, 33961781]; AP3M1 (IntAct/BioGRID) [PMID 26186194, 28514442, 33961781]; AQP3 (BioGRID) [PMID 33961781]; AQP6 (IntAct/BioGRID) [PMID 32296183]; ARL10 (IntAct/BioGRID) [PMID 26186194, 28514442, 33961781]; ASGR2 (IntAct/BioGRID) [PMID 32296183]; ASPH (IntAct/BioGRID) [PMID 28514442, 33961781]; ATG16L1 (BioGRID) [PMID 37689310]; ATG9A (BioGRID) [PMID 34369648]; ATP6V1A (IntAct) [PMID 21674799]; ATP6V1B1 (BioGRID) [PMID 21674799]; BET1 (BioGRID) [PMID 33961781]; C10orf88 (BioGRID) [PMID 33961781]; C19orf25 (BioGRID) [PMID 26186194]; CALML3 (BioGRID) [PMID 26186194]; CAND2 (IntAct/BioGRID) [PMID 26186194, 28514442]; CASC3 (IntAct/BioGRID) [PMID 26186194, 28514442]; CAV1 (BioGRID) [PMID 34079125]; CCDC9 (IntAct/BioGRID) [PMID 26186194, 28514442, 33961781]; CD46 (IntAct/BioGRID) [PMID 32296183]; CD79A (IntAct/BioGRID) [PMID 32296183]; CDC42 (BioGRID) [PMID 31871319].
VTI1B interacts with CDH5 (IntAct/BioGRID) [PMID 28514442, 33961781]; CDK7 (BioGRID) [PMID 36042349]; CENPQ (BioGRID) [PMID 33961781]; CEP170 (IntAct/BioGRID) [PMID 26186194, 28514442]; CEP170P1 (BioGRID) [PMID 33961781]; CFTR (IntAct) [PMID 35156780, 36012204]; CLEC12A (IntAct/BioGRID) [PMID 26186194, 28514442, 33961781]; CLINT1 (IntAct/BioGRID) [PMID 28514442, 29997244, 33961781]; CLTC (IntAct/BioGRID) [PMID 26496610]; CLUAP1 (BioGRID) [PMID 29615496]; CRB3 (IntAct/BioGRID) [PMID 32296183]; CREB3 (IntAct/BioGRID) [PMID 21516116, 31515488]; CWC22 (IntAct/BioGRID) [PMID 26186194, 28514442, 33961781]; CWC27 (IntAct/BioGRID) [PMID 26186194, 28514442, 33961781]; DCTN2 (IntAct/BioGRID) [PMID 27173435]; DNAJC6 (BioGRID) [PMID 33961781]; DSG4 (IntAct/BioGRID) [PMID 26186194, 28514442, 33961781]; DTNBP1 (IntAct/BioGRID) [PMID 26186194, 28514442, 33961781]; DUSP22 (BioGRID) [PMID 27432908]; ECD (IntAct/BioGRID) [PMID 26186194, 28514442, 33961781]; EIF2B1 (IntAct/BioGRID) [PMID 26186194, 28514442, 33961781]; EIF2B2 (IntAct/BioGRID) [PMID 26186194, 28514442, 33961781]; EIF2B3 (IntAct/BioGRID) [PMID 26186194, 28514442, 33961781]; EIF2B4 (IntAct/BioGRID) [PMID 26186194, 28514442, 33961781]; EIF2B5 (IntAct/BioGRID) [PMID 26186194, 28514442, 33961781].
VTI1B interacts with EIF4A3 (IntAct/BioGRID) [PMID 26186194, 28514442]; ERGIC3 (IntAct/BioGRID) [PMID 32296183]; ESR2 (BioGRID) [PMID 29509190]; EVA1C (IntAct/BioGRID) [PMID 26186194, 28514442]; EXOC1 (IntAct/BioGRID) [PMID 27173435]; FCGR1A (IntAct/BioGRID) [PMID 32296183]; FHL2 (IntAct/BioGRID) [PMID 26186194, 28514442, 33961781]; GDPD5 (IntAct/BioGRID) [PMID 28514442, 33961781]; GOLGB1 (IntAct/HPRD) [PMID 16169070]; GPR35 (IntAct/BioGRID) [PMID 28298427]; GPX8 (IntAct/BioGRID) [PMID 32296183]; GTSE1 (IntAct/BioGRID) [PMID 26496610]; HAUS1 (IntAct/BioGRID) [PMID 28514442, 33961781]; HAUS7 (IntAct/BioGRID) [PMID 26186194, 28514442, 33961781]; HEATR3 (BioGRID) [PMID 33961781]; HEPHL1 (IntAct/BioGRID) [PMID 26186194, 28514442, 33961781]; IPO7 (IntAct/BioGRID) [PMID 26186194, 28514442, 33961781]; IPO9 (IntAct/BioGRID) [PMID 26186194, 28514442, 33961781]; JAGN1 (IntAct/BioGRID) [PMID 32296183]; KASH5 (IntAct/BioGRID) [PMID 32296183]; KDSR (BioGRID) [PMID 33961781]; KLRC1 (IntAct/BioGRID) [PMID 32296183]; KRAS (IntAct/BioGRID) [PMID 30194290]; KRT37 (BioGRID) [PMID 33961781]; KRTAP10-7 (IntAct/BioGRID) [PMID 25416956].
VTI1B interacts with LAMP1 (BioGRID) [PMID 35271311]; LAMP2 (BioGRID) [PMID 34079125]; LAMP3 (BioGRID) [PMID 34079125]; LAMTOR1 (BioGRID) [PMID 34079125]; LDLRAD1 (IntAct/BioGRID) [PMID 25416956, 31515488, 32296183]; LMBR1L (BioGRID) [PMID 31073040]; LMNA (BioGRID) [PMID 24623722]; MAD2L2 (IntAct/BioGRID) [PMID 29656893]; MANBAL (IntAct/BioGRID) [PMID 32296183]; MANSC1 (IntAct/BioGRID) [PMID 28514442]; MAP1LC3B (BioGRID) [PMID 27791468]; MDFI (BioGRID) [PMID 33961781]; MED21 (IntAct/BioGRID) [PMID 28514442, 33961781]; NAPA (IntAct/BioGRID) [PMID 26186194, 28514442, 30833792, 33961781, 35271311]; NAPG (IntAct/BioGRID) [PMID 26186194, 28514442, 33961781]; NBAS (IntAct/BioGRID) [PMID 26186194, 28514442, 33961781]; NPC1 (BioGRID) [PMID 33144569]; NRAS (IntAct) [PMID 30194290]; NSF (IntAct/BioGRID) [PMID 20562859, 35271311]; NUP62 (BioGRID) [PMID 33961781]; OCRL (IntAct) [PMID 25107275]; OTULINL (BioGRID) [PMID 31056421]; PBXIP1 (BioGRID) [PMID 33961781]; PLEKHM1 (IntAct/BioGRID) [PMID 33452816]; PPP1R15B (IntAct/BioGRID) [PMID 26186194, 28514442].
VTI1B interacts with PPP2R5E (IntAct/BioGRID) [PMID 26186194, 28514442, 33961781]; PRPSAP2 (IntAct/BioGRID) [PMID 28514442]; PTP4A2 (BioGRID) [PMID 36300783]; PTPN5 (IntAct/BioGRID) [PMID 25416956, 31515488]; PTPN9 (BioGRID) [PMID 33112705]; PTTG1IP (BioGRID) [PMID 35271311]; RAB4A (BioGRID) [PMID 34079125]; RAB5A (BioGRID) [PMID 34079125]; RAB5C (BioGRID) [PMID 34079125]; RAB7A (BioGRID) [PMID 34432599]; RAB9A (BioGRID) [PMID 34079125]; RABGEF1 (IntAct/BioGRID) [PMID 28514442, 33961781]; RAC1 (BioGRID) [PMID 31871319]; RAC2 (BioGRID) [PMID 31871319]; RAC3 (BioGRID) [PMID 31871319]; REEP4 (IntAct/BioGRID) [PMID 32296183]; RFFL (BioGRID) [PMID 30659120]; RHOA (BioGRID) [PMID 31871319]; RHOB (BioGRID) [PMID 31871319]; RHOC (BioGRID) [PMID 31871319]; RHOD (BioGRID) [PMID 31871319]; RHOG (BioGRID) [PMID 31871319]; RHOJ (BioGRID) [PMID 31871319]; RHOQ (BioGRID) [PMID 31871319]; RNASEK (IntAct/BioGRID) [PMID 32296183].
VTI1B interacts with RNF13 (IntAct/BioGRID) [PMID 26186194, 28514442, 33961781]; RNF4 (BioGRID) [PMID 29180619]; S100A3 (BioGRID) [PMID 26186194]; SAAL1 (BioGRID) [PMID 33961781]; SCFD1 (BioGRID) [PMID 35271311]; SCGN (BioGRID) [PMID 33961781]; SCN3B (IntAct/BioGRID) [PMID 28514442, 33961781]; SEC22B (IntAct/BioGRID) [PMID 28514442, 33961781]; SESTD1 (IntAct/BioGRID) [PMID 26186194, 28514442, 33961781]; SLC16A7 (IntAct/BioGRID) [PMID 32296183]; SLC35C2 (IntAct/BioGRID) [PMID 32296183]; SLC39A4 (IntAct/BioGRID) [PMID 26186194, 28514442, 33961781]; SNAP29 (BioGRID) [PMID 33961781]; STAMBP (IntAct/BioGRID) [PMID 28514442, 33961781]; STAMBPL1 (IntAct/BioGRID) [PMID 28514442, 33961781]; STX10 (IntAct/BioGRID) [PMID 26186194, 28514442, 33961781]; STX11 (IntAct/BioGRID) [PMID 28514442, 33961781]; STX12 (IntAct/BioGRID) [PMID 26186194, 28514442, 33961781, 35271311]; STX17 (IntAct) [PMID 23217709]; STX18 (IntAct/BioGRID) [PMID 26186194, 28514442, 33961781]; STX1A (IntAct/BioGRID) [PMID 32296183]; STX2 (IntAct/BioGRID) [PMID 32296183]; STX4 (IntAct/BioGRID/HPRD) [PMID 12853575, 25416956, 32296183]; STX5 (BioGRID) [PMID 11927603]; STX6 (IntAct/BioGRID/HPRD) [PMID 12853575, 26186194, 27791468, 28514442, 33961781, 34079125].
VTI1B interacts with STX7 (IntAct/BioGRID/HPRD) [PMID 11278762, 12114520, 26186194, 28514442, 33961781, 34079125 and 1 more]; STX8 (IntAct/BioGRID/HPRD) [PMID 10683148, 11278762, 16189514, 21516116, 26186194, 28514442 and 4 more]; STXBP5 (IntAct/BioGRID) [PMID 26186194, 28514442, 33961781]; STXBP6 (IntAct/BioGRID) [PMID 28514442, 33961781]; SYNE4 (IntAct/BioGRID) [PMID 25416956, 31515488]; SYT2 (BioGRID) [PMID 33961781]; TBC1D15 (IntAct/BioGRID) [PMID 28514442, 33961781]; TGOLN2 (IntAct/BioGRID) [PMID 29568061]; THRSP (BioGRID) [PMID 33961781]; TMEM14B (IntAct/BioGRID) [PMID 32296183]; TMEM234 (IntAct/BioGRID) [PMID 32296183]; TMEM51 (IntAct/BioGRID) [PMID 32296183]; TMEM74 (BioGRID) [PMID 33961781]; TNFSF12 (BioGRID) [PMID 33961781]; TNFSF13B (IntAct/BioGRID) [PMID 26186194, 28514442, 33961781]; TNK2 (IntAct) [PMID 16169070]; TRDN (IntAct/BioGRID) [PMID 28514442, 33961781]; TRIM59 (IntAct/BioGRID) [PMID 25416956, 31515488, 32296183]; UBTF (IntAct/BioGRID) [PMID 26186194, 28514442, 33961781]; USE1 (BioGRID) [PMID 33961781]; VAMP2 (HPRD) [PMID 11278762, 12853575]; VAMP3 (IntAct/BioGRID/HPRD) [PMID 11278762, 26186194, 27791468, 28514442, 33961781, 35271311]; VAMP4 (IntAct/BioGRID) [PMID 11839770, 28514442, 33961781, 35271311]; VAMP5 (IntAct/BioGRID) [PMID 30833792, 33961781]; VAMP7 (BioGRID/HPRD) [PMID 11278762, 12853575, 33112705].
VTI1B interacts with VAMP8 (IntAct/HPRD) [PMID 11278762, 23217709]; VPS45 (IntAct/BioGRID) [PMID 26186194, 28514442, 33961781]; VSIG8 (IntAct/BioGRID) [PMID 26186194, 28514442, 33961781]; VTI1A (BioGRID) [PMID 35271311]; WASH3P (BioGRID) [PMID 33961781]; WNK3 (IntAct/BioGRID) [PMID 32707033]; ZRANB1 (BioGRID) [PMID 35944360].
VTI1B is in a complex with STX16 (CORUM) [PMID 11839770]; STX6 (CORUM) [PMID 11839770]; VAMP4 (CORUM) [PMID 11839770]; VTI1A (CORUM) [PMID 11839770].